RP11-383J24.5
Homo sapiens, miEAA, NPInter mature

microRNAs (15):
hsa-miR-130a-3p, hsa-miR-151a-3p, hsa-miR-202-3p, hsa-miR-23a-3p, hsa-miR-23b-3p, hsa-miR-23c, hsa-miR-25-3p, hsa-miR-363-5p, hsa-miR-367-3p, hsa-miR-410-3p, hsa-miR-4458, hsa-miR-4782-5p, hsa-miR-892c-3p, hsa-miR-92a-1-5p, hsa-miR-92b-3p
